histone H3K9 demethylase activity
Rattus norvegicus, Gene Ontology annotations

Catalysis of the removal of a methyl group from a modified lysine residue at position 9 of the histone H3 protein.

Identifier: GO:0032454
Synonyms: histone demethylase activity (H3-K9 specific); histone H3-K49 demethylase activity; histone H3-methyl-lysine-9 demethylase activity
Parent terms: is a histone H3 demethylase activity
Child terms with annotated genes: histone H3K9me/H3K9me2 demethylase activity (6); histone H3K9me2/H3K9me3 demethylase activity (5)
Aspect: molecular function
Evidence codes: IBA biological aspect of ancestor; IEA electronic annotation; ISO sequence orthology

Genes annotated directly (7):
- Hr (HR, lysine demethylase and nuclear receptor corepressor): enables, IEA; IBA
- Jmjd1c (jumonji domain containing 1C): enables, IEA; IBA; ISO
- Kdm1a (lysine demethylase 1A): enables, ISO
- Kdm3a (lysine demethylase 3A): enables, IEA; IBA; ISO
- Kdm3b (lysine demethylase 3B): enables, IEA; IBA
- Phf8 (PHD finger protein 8): enables, IBA; ISO
- Phf8l (PHD finger protein 8 like): enables, IBA

Genes annotated directly: enables, IBA; IEA; ISO (6):
Kdm4d, Kdm7a, Phf2, Kdm4a, Kdm4b, Kdm4c
